Organism: Homo sapiens
Source: Enrichr library Rummagene signatures
Set type: gene sets mined from supplementary tables of open-access papers
Resource: https://rummagene.com/

Labelled down (1971):
RGS7BP MYLK SLC25A25 ARHGEF10 ANTXR2 ADRA2B KIF26A ITIH3 AMY1B ITGA7 NT5E MRAP CAPZA3 EHHADH CLEC3B CLCN1 CCL21 CEACAM21 AQP7P3 SV2B PYROXD2 IFNA5 CEP112 GIMAP6 HBB
ANKDD1B SOSTDC1 C1QTNF1 ROBO3 VEGFD FGL2 GH1 ACSM3 ANGPTL4 SLC16A7 PRKAR2B SMAD9 ANKDD1A VSTM4 CACNA2D1 CTAGE6 OXTR KRT74 SMIM10L1 CLEC10A MUC3B FILIP1 HLF CCDC85A ADH1A
CCDC8 MSRA LMOD1 ANGPTL7 CTAGE4 WLS CAVIN2 CD302 GPAT3 SLC8A3 CTNNA3 RHOXF1 LRRTM2 STBD1 MMRN2 PER2 TLL1 CDH5 GALNT15 SLC47A1 CCDC178 CCN5 TWIST2 TLN2 GPRC5B
FAM43A LCN15 CYBRD1 DPP6 PPARG MAS1 TMEM255A ADAMTS9 KCNS1 SCN2B GRIK1 VGLL3 FAM47E-STBD1 CRHBP CES1P1 LAMA2 BRINP1 KIT GPBAR1 FAM13C KRTAP13-4 PALMD AKR1C4 GPR142 TEF
ADHFE1 ITLN2 ANKK1 PSG3 ADH4 TSHZ2 TIMP4 SH3BGRL2 SELENOP HIF3A MID1 DSEL NMRK2 REV3L GRK3 HOGA1 PKD2 ESAM NMT2 SOBP MAP3K8 HOXA4 KCNJ8 THSD1 TMCC3
SIM1 NXNL1 SCN7A FAM181A CD164L2 SLC22A10 KCNIP2 MS4A6E STON1 FBXO40 TIPARP ITM2A TNXB KRTAP13-2 GPRASP1 PDLIM3 PTGS2 GPR146 KCNB1 KLF11 ELF5 MYH11 SCN11A CSF3 BTNL2
CIDEA TSPAN7 ECSCR VKORC1L1 INSYN2B GSTM2 TECTB PCSK5 DMTN MMD PGA5 TMEM196 AMY1A C1QTNF9B NTN5 FCN1 LOXL4 FBXO32 SLC1A7 LIPC AMPD1 MECOM SPRR2D GCOM1 PCYOX1
PLIN1 RECK ADIPOQ DMRT3 VGLL2 SYCE1 DPYS LCN10 HABP4 MAFF GSN TMEM273 C6 NRG2 CAPN3 ARHGEF4 DAB2IP HSD11B1 APOLD1 ALX4 SMIM10L2A LRCH2 KLF4 CSRNP1 PDE1C
HTR4 MYO7B CDH20 RAB3C HBE1 GIMAP8 ST6GALNAC3 SYNE3 MMP27 DENND2A MS4A4A SH3RF2 TSPAN11 IL13 CDKN2C DPY19L2P1 LHFPL6 ARRDC3 KRT5 SIGLEC10 CTIF IGFBP6 LRIG3 KCTD8 SFTPA2
EDN3 HRC WSCD1 PTGDS TCF15 GFRA2 HCAR3 CALCOCO1 CPS1 CASQ2 SCGB3A1 STAT5A KLK7 MYRIP RGS2 ACKR5 AQP7 PCDH9 BTNL9 RAPGEF3 ZCCHC24 ARHGEF6 POU2AF2 TRPC1 CNGA1
PDE7B CPA1 FOS AADAC ACADS CRY2 GARIN4 PLPP7 ARHGAP24 CLDN5 OR2L3 LPCAT2 HSD3B1 A2M SERPIND1 PRSS51 OR2L8 HOXA10 SNTB2 GDF10 FEZ1 ALPL PCK1 GPRASP2 LILRA3
PTGER3 SLC7A14 XKR4 FAM47E CDH19 EGR2 TMEFF2 KLF8 PTGER4 TNMD ZPBP PHKG1 HSD17B13 UTRN LONRF3 PM20D1 PSG7 PMEL IRAK3 OVCH2 PFKFB3 B3GAT1 UGT2B11 IGFN1 ZC3H12B
EDN1 AKR1D1 SYNPO SLC7A3 KBTBD13 KLHL4 MCAM PLIN4 KLB KCNA4 POPDC1 MIA2 PRDM11 SERPINF1 AASS MAML2 ZNF880 AMY2A BMPER DMRT2 KLHL29 IFFO2 PRIMA1 ART5 CGB8
OR10A6 CNRIP1 ESR2 NTRK2 OR1E3 GMNC SMIM9 RXRG ARHGEF15 COL4A3 CTAGE15 CHRNA2 CNR1 PCBP3 SMIM10 PAQR9 TNFRSF8 GYPB EDA2R PLAAT5 TRIM50 SACS ASPNAT SHC3 KRT25
SIGLEC16 HSPB6 PPBP BMP6 CCDC80 KRT14 NCOA7 JADE1 CDH8 NKAIN2 PROS1 OR5K2 SGK2 PDP2 ABRA HBA2 CAB39L GIMAP7 TRDN ERICH4 ARHGAP26 TTC28 KCNJ16 DIXDC1 CADM3
SLC19A3 CYRIA GYPA LRRTM4 RASIP1 CYP46A1 DPY19L2 CLEC1A SCN2A ITGA1 G0S2 ST6GALNAC6 ERG CNTNAP3C ARHGAP36 CXCL2 SFTPB TERB2 PLCXD3 OPN4 ACVR1C SASH1 NPR3 SMLR1 GAS2L2
SLC9A9 RNF180 LAMC2 ACACB RERGL LVRN LILRA1 RP1L1 CALN1 OR51E1 EGR3 MASP1 TGFBR3 RSPO3 TINAGL1 COL14A1 ABCB1 BMP2 PTX3 GPR15 C1QTNF9 CHGB CYTL1 CYP1A2 MMRN1
LAMB3 THSD7A MYL9 SMYD1 PPP2R1B SYNE1 COL6A6 GPAM DIAPH2 ADAM33 MAP7D3 AGMO KLHL31 HGF PHYHIPL SPTB COQ8A TUBB6 CD200 ECHDC1 MAOA PCDHGB6 FGF8 S100B CFP
MGAT4C TPO PLP1 NAP1L2 ADRB1 ABCA8 PPP1R14A SHMT1 PRRG1 CLEC4G KLF14 PIWIL4 LDLRAD2 MSX1 MRGPRX2 CNTN6 MYOZ2 SCD FAM3D UBL4B FAM13A RASA4 HRNR CXCL3 POU3F3
CFD GYPC STON1-GTF2A1L DSC1 TMC2 PDGFD PODN PCARE BST1 MME EIF4EBP2 HSPA12B GAS2 COL17A1 TAFA1 TACR1 TMOD2 AADACL3 CER1 NKPD1 LRRC8C MRGPRX4 SNCG SHANK3 USP53
TMEM220 INMT MTMR10 C2CD4B PPP1R15A ACSM2A GREM2 KLK1 BMP3 CCL2 RSPO1 SCARA5 ABCA5 CBLN4 C1QTNF7 ALDH1L1 MEF2C IFNA4 PTPRM ANKRD53 CMTM5 TMEM236 ASXL3 KIAA0408 KCNH8
CTAGE9 CNKSR2 AK4P3 MLIP SPRR2A CGB2 CLCN4 TAGLN TFPI PRX PRKCA ATP2B4 MPDZ PAX3 IL17RD GAS7 RIMS3 FCER1A AQP7B TCP11L2 CGB5 RHOJ CPED1 FOSB MCTP1
SAA2 PSD2 NFIB LHX6 IFNA7 NPR2 ETS2 EMILIN3 RIC3 TACC1 PGM1 TRPM3 ADAMTSL1 FFAR3 IFNA1 UGT2B7 FHOD3 APBB1IP RCVRN DST LILRB2 COLGALT2 DEPP1 CPM NPAS4
ZEB2 RBP4 NR4A3 CPNE8 SCN5A MYO16 GRIN2B GLT1D1 RNF150 PLD1 PALM2AKAP2 CA4 ZEB1 FNDC4 PRG4 PAMR1 SMIM10L2B CD93 FGF7 LDHD FAM124B IFNA8 TENM3 LRRC74A TMTC1
ASB5 ARMCX5-GPRASP2 CIDEC HBEGF NNAT ECHDC3 NPR1 SOX5 PCDHB4 ADGRD1 PGA3 KCTD16 EPS8 RNF186 PDE11A SLC4A1 OSR1 RNF125 LARP6 TRIM29 OLFML2A FMNL2 RHOU GABRA2 HAAO
TMEM47 ADGRL2 DEFB124 GBE1 ECM2 VLDLR LAMA1 OSTN PRKN PHLDB2 HCN1 CYP7A1 VSIR IRS2 MYCT1 PLPP3 RPE65 HPD IQCN NACAD KLHL13 TREH KANK3 CREBRF DGKI
HAP1 CTXN3 CXCL12 SHE CYYR1 LRRC34 ME1 ARRDC4 SNCA MGAM2 ARHGAP10 ADAMTS18 RNF157 PSG1 STAB2 HYCC1 PC CHL1 BIN1 SLC15A5 FRMD3 DES ECRG4 CD209 GNG7
NFAT5 NDNF DPP4 PTGFR AOC3 GPR17 ADAMTS1 TNNT3 HYAL1 CEP68 FCER2 LILRA6 SORBS2 GPR75 GPATCH11 LILRB1 ABCB5 CLDN8 TLR3 FZD7 PPARA SPTBN1 EHD2 RCAN2 FZD5
FILIP1L CCDC141 TESC LPL RUNX1T1 IL34 CHST7 LILRB5 OR7C2 CCDC82 NECTIN3 HOXA3 PDZD2 FAM107A MAB21L1 CGB7 RELN RASGRF2 FOXO4 SYNDIG1L HSDL2 PLPPR1 KLHDC1 PDE1A SIK2
PLEKHM3 METTL24 FAXDC2 RASL10A CELF2 IL1R1 SPRR2F TNFSF12-TNFSF13 ARID5A ETV5 APCDD1 CAV3 PKHD1L1 ASTN1 UTS2B WASF3 CCL24 GYPE FBLN2 PSG6 LAMC3 GEM ACSM5 FAM124A FRMPD2B
FEZF2 TMOD1 CSRP1 RASL12 ARHGEF40 CFH ACTN3 CRTAC1 HMCN2 ABCA9 DHRS3 CRB2 RHOQ CSH2 SLC25A27 SERTM2 CCDC3 SRPX NSG1 MOB3B ADRB3 TSHB PLAC9 ACSS2 PRICKLE2
KLHL33 SYNPO2 CAMK1 VIM PDZRN3 ANGPTL8 IRX1 TRABD2B IFNA14 DNAAF9 MARK1 SCARF1 TNFRSF10D ITSN1 PAK5 AFF2 CDH13 FRMPD1 SLC35F3 PTH1R LIX1L IL11RA S100A4 KAT2B SLC5A1
WSCD2 OR7A10 ATP8B4 DPY19L2P2 PRXL2A ANGPT4 MAP1B CCDC38 SOCS2 PCDHGA9 ARHGAP20 RCAN1 VIT FAM162B CLCA4 CYP39A1 MYOC VWCE CCDC158 PECR CR1L NOS1 FIGLA KLHL10 GPR42
PIK3R1 AVPI1 SHROOM4 BACH2 MUC15 CHCT1 FCN2 SLC25A18 NR3C2 TNS4 ST8SIA2 HBA1 SPAAR FGFBP1 VIP TCF7L2 KLF9 NLGN4X CEACAM1 DCDC2 LTBP4 MYOM3 APOB SELE LIFR
NPAS3 PFKFB1 LRRC2 UGT2B28 ANKRD33B TYRO3 SLC22A25 FGD4 GABRE AVPR2 SOX17 GYS2 MFAP4 IRX6 CCDC50 FFAR4 CLDN11 KCTD12 TEK LGR4 UGT2B17 DGAT2 EVC2 TMEM35A ASB11
PINLYP FMOD TCN2 C7 MYL3 KRTAP1-5 LMX1A EBF1 PCOLCE2 NR5A2 PMP2 TMPRSS2 ABCG2 SLIT2 NPY4R PROK2 FPGT-TNNI3K NAV2 AOC2 AQP4 PLA2G5 RGMA KCNA1 CPEB1 EOGT
PLA2R1 IFNA10 CSN1S1 CALCRL PAPPA2 GLP2R ITLN1 VSIG4 ISM1 TULP2 AKAP12 OR7C1 ZFP36 PTPN21 ADRA2A SFTPA1 SAA4 ABHD6 FOXN3 WNT8A RPS4X MAMDC2 RASSF9 NODAL IFNA21
CCDC136 OR2A25 BOC SLC16A12 TLE4 SLC4A4 MAPK10 SGCG FOLR2 DIPK1A HP COBLL1 MXRA7 ARHGEF28 ZDHHC2 TNFSF12 ITGA9 SH3TC2 OR2L2 MT2A KIRREL1 CALB2 NRXN1 NPY2R SSTR1
NMNAT2 GFOD1 CEBPA APOD NRN1 CCL28 ARC GIPC2 NOTCH4 FGF1 ACAD11 PDK4 ACTA2 PLPP1 CD99L2 DPYD C3 ARID5B MYH3 OR2B11 TP63 RARB CD248 GPX3 SPATA22
INKA2 ELMOD3 PER1 ADAD2 ALAS2 ACKR3 MYZAP ATF3 PTPRB LAMC1 LUZP2 FOXN2 PECAM1 SSMEM1 RILP NAALADL1 EPB41L2 STOX2 IHO1 MUC3A LDB3 JAM2 HPSE2 MYOM1 MYL7
HSPB7 ITPRIPL1 LMO2 SEMA6A GIMAP1 LGI4 CLIC5 SCHIP1 GHR PLTP PAK3 ABI3BP CLCNKA CRTAP KCNJ2 SLC29A4 NGFR GPR149 RANBP2 S1PR1 ERVFRD-1 FOXI2 KLHL40 IFNA6 CNN1
FZD4 BNC1 FBLN5 PRDM16 CKMT2 ZFPM2 GPM6B SERTM1 AIFM2 P2RY14 DAAM2 TPPP3 WNT9B MMP19 CITED1 MAGEE2 CBX7 KHDC3L SNCAIP MYL2 FAM184A SRL ADAMTS8 NWD2 PLA2G2A
ZNF483 SLC14A2 SEMA3A AOX1 SLC22A3 HOXA7 AKR1C3 CYGB EMX2 OR2T29 SAA1 SATB1 TENM2 BEND2 PACRG UST UNC13C RBMS3 LGALS12 SCTR PRUNE2 TNNI3K EGF EPAS1 CARD6
TMEM252 CEACAM7 TK2 ARHGAP6 CCBE1 NCALD PCDHGA2 KRT15 TLCD2 SPRY2 STX19 CDC14B ALDH1A3 ANKRD29 NLGN4Y PID1 MGLL DPT AVPR1A HBZ ASB4 PDE2A FRMPD4 AMY1C SH3D19
SLCO1C1 ADGRA2 PSG4 FIGN CHRDL1 DLC1 ANTXRL CTAGE1 AMOTL1 SAMD5 JUN PXDC1 CAV2 PLAAT3 HEPACAM PROKR1 GRXCR2 NPY4R2 PELI1 CAV1 LILRA4 ADGRF5 PAPOLB KCNAB1 ANXA3
TMEM170B SV2C ABCA6 TMEM178A ABCG8 ANO6 AMOTL2 PTPRQ PDGFA RYR3 INPP1 FLNC CCL15 AADACL2 SPRY1 GPC3 HSD17B11 PI16 FLI1 AMY2B ADRA1A ADGRL4 OR2T4 DKK4 PRKD1
SGCZ RASL11A SLC51B PDE1B PNPLA2 ISLR2 TMEM132C ENAM HSPB2 SULT1C4 TMEM213 HHATL LCA5 AKR1C1 SCGB1A1 ROBO4 LYSMD4 SNTG2 CDH23 INHBB CLDND2 GNAI1 NEGR1 GSTM1 FREM1
SOX7 OR5P3 HMGCS2 PRCD PLPPR4 LOXHD1 CHGA SLITRK2 CRHR2 CBLN1 MYCBP2 MPZ VWF PGM5 EPHA2 NLRP1 CCDC69 CNTFR ACTG2 CDC42EP2 EPHB1 IL17D CEACAM5 ACO1 ACKR4
PLN SCN4A PPL NAALAD2 JCHAIN SCN3B CSH1 MYOCD RASSF6 MYH1 RGL1 SLC22A12 PHLDB1 ZCCHC18 STX11 PCDH18 TBC1D4 PYGL IGSF10 WIF1 RNF112 DOCK11 RBPMS2 NR3C1 ADAMTS5
ACADL MITF GLDN STK32A OR52N4 SLCO1A2 GLYCTK TMIE KLF6 TCEAL7 DLK2 DLG2 EHBP1 TMPRSS11F TAL1 TSKS FMO2 CEACAM6 COL25A1 NDRG2 PIK3C2G SLC13A2 ITIH5 TTC7B FAM228A
ANO3 BCL6 ANKRD65 DHRS7C THRB SGCA GSPT2 HOXD3 ANXA1 TKTL1 ETV3L NYAP1 CD36 AQP1 RND3 ANGPTL1 LDB2 CSRNP3 TBXT PKNOX2 FBLN1 CXCR2 SGCB ARL4A FAM110D
PTN IGFBP1 PDGFRA SELP KLF15 PARM1 CABP1 OR2A42 DBX2 GRIA2 ASPH ABLIM3 PPP1R12B SLC25A34 IL6 BHLHE41 FHL5 SLC10A6 HOXA2 CDCP2 ALDH3A1 PEMT PPM1F FABP4 PLAGL1
SGCE PPP1R17 MBNL2 AVP CLVS1 SPTA1 SIRPA ADH1B DACT2 PLCH2 EPM2A GPIHBP1 IGIP NIPSNAP3B PF4V1 PLCZ1 DHRS9 ICAM2 SEL1L2 BMX SLC35G2 PTCH2 MRAS GRIA4 LAMA4
DSG4 CRYAB HSPA12A MEOX2 SKAP2 B4GALT6 RNASE1 SIGLEC11 SLC16A11 CGB1 ABCB11 TNS1 SEMA3D RGCC MRAP2 TMBIM1 CH25H KANK1 SLC1A3 LEP CMA1 FOLR3 GNAL WNT10B CCM2L
MGST1 NKAPL SBK3 GABRA4 EZH1 DKK3 ENPP2 HOXA5 ACSM1 PF4 PGA4 AFP CLCNKB PTF1A FADS3 AMBN RGN FXYD1 EML5 ABCA1 DRD2 DENND2C ADCY5 PPP2R2B NEURL3
CDC14C EPDR1 SLC28A3 NXPE4 CRIM1 LHB MARCO RBP7 ZDHHC15 HOXA9 ID4 LRP1 SEMA3G MEDAG CES1 JPH2 LRRN3 CD34 EEPD1 SLC6A2 EFNB3 TMEM88 HAS3 PRDM5 GIMAP5
NUDT7 HSD17B2 IFNE EDAR ZFP36L2 OR5K1 TSLP PCDHB15 MRGPRF CREB5 GKN1 DCT TBX18 OR2A1 DOC2B HORMAD2 MPO ZC3H12C GPD1 KCNA2 AKAIN1 SLIT3 SLC2A12 PCNX1 GLRA3
MPPED2 GPR50 CA3 NEXN ADCY4 SPHKAP TAMALIN LRRC38 SLC35F1 MDFIC SLC22A9 PRNP CNTNAP3B DTX1 CCL23 PCDHGA3 DMD ADGRL3 MEIS2 TMEM71 BBOX1 OGN SMIM3 NECAB1 CX3CL1
PARVA CAT SEMA5A FGD5 ALB PDGFRL F13A1 KCNMB1 PELI2 EGFR CX3CR1 PIP5K1B PROX1 KCNT2 LRFN5 KRTAP1-4 KRTAP1-1 PEAR1 DIPK2B RASA4B SAMD4A SLC26A3 RETSAT OXGR1 SOD3
RRAS2 NIPSNAP3A MOCS1 IL33 AFAP1L1 CXCL1 JPH4 UGT2B4 AHNAK PLD5 WNT11 PLA2G4A THRSP FHL1 CFHR2 CSHL1 BANK1 PTGDR2 TTLL10 CD300LG PTGIS TRHDE LIMCH1 RFTN2 FSCN3
A4GNT GDPD5 TAC1 ALDOC EBF2 SPRR2E NLGN1 CPA2 KIAA1614 TMEM37 NRG1 RCBTB2 FRRS1L ARHGAP42 HOXA6 PRRG3 APBA1 KLHL21 TCEAL5 PGAP4 CFL2 ENPP6 GABARAPL3 PLCL2 CFI
FAM149A LMO3 KCTD4 SOCS3 LPAR6 HBD GNG2 ALDH1A1 TLR4 CLIP4 CLDN19 PTPN14 ZBTB16 MT1X GFRAL EGFL6 CORO2B PIWIL2 SLC27A6 OR2L5 NRP1 HFM1 CAVIN1 PIGR CCN1
PTCHD3 MICU3 TRIM61 KLF2 EIF3L DCDC2C THSD7B KCNE1 NR4A1 B3GALT1 KLF10 EGR1 SLC7A10 IFNA16 CR1 STARD8 BOK IL1RAPL2 ADGRG3 GALR1 CHST9 ADGRB3 SYN2 FSTL1 KIF17
USHBP1 TCF21 ASPA ZNF106 TNFRSF10A ABTB3 MFAP5 CLXN GNG11 ADCYAP1R1 PCDHGB7 SLITRK3 ADAMTS3 FABP9 CRYBG3 SOHLH2 C4BPA TENM1 NPM2 PDE3B MLXIPL KALRN SGK1 ZSCAN4 MROH7
IQSEC3 TXNIP AADACL4 CLDN10 SYPL2 CLRN3 GABRG1 YAP1 TWIST1 MRC1 PYGM LCN6 XDH USP44 DCUN1D3 CYP11A1 OR1E1 ACSM2B CACHD1 EDA MMP28 LPIN1 RUNDC3B TRARG1 ACSL4
TNFRSF10B KRT17 TNFRSF10C LHCGR NTRK3 SPOCK3 MGAT3 FGF16 PENK RNASE13 TGFBR2 SYNM ARAP3 HADH ITGB1BP1 MEOX1 AK5 LRRN4CL ANGPT1 AHSP RGS6 TIE1 EPB42 CYP2U1 ZSWIM2
CACNA1G KANK2 F3 KCNC4 EDNRB ART4 ACVRL1 OTC KRTAP1-3 LIPE F10 MTURN ANK2 HCAR2 ATOH8 F8 MGARP CHST3 SCRN2 IL17B DNAJC18 PTCH1 LIMS2 ACAA2 SLC2A4
TSHR LYVE1 ATP1A2 CPXM2 CYP26B1 SLC17A7 ACSS3 KCNIP1 AGPAT2 OR5P2 HS3ST4 QKI PKDCC NDN MEST SVEP1 NXPE2 FAT4 DDR2 ADAMTSL4 TRPM1 CNTNAP3 ADGRG4 EPB41L4B TNXA
SORBS1 CUBN ABCC6 NMB TEX26 GLYAT IGF1 GABARAPL1 CDKN1C COX7A1 RASA3 ABLIM1 TF WFDC8 IRAG1 CDH12 MS4A4E CLMP TRMT9B CGB3 DNAH9 HTR2A PARD3B HSD3B2 ADM
POLR2M MASP2 KY AK4 RBMS2 TBX15 GRAMD2B PALM SPARCL1 GPLD1 DNASE1L3 GAS1 ATP1B2 ELOVL3 LGR6 GSTM5 SHISA3 KCNMB2 FOXO1 ZNF366 CALCR TPPP2 ALDH2 ETV1 CTNNAL1
CDO1 WDR86 ALK OGFRL1 NEDD9 DNAJB4 ESYT1 GCNT4 MROH2B ALDH1A2 UTY CADM2 FXYD2 TRPM6 BMP5 THBD MRGPRX3 MOGAT1 DCN P2RX6 ALKAL2 DUSP6 NMUR1 PROK1 FAM89A
EBF3 RASL10B SLC5A4 MSRB3 MYH2 UGT2B15 VAT1L ABCC9 TRIM2 LRRC3B FLT4 MYADM PRDM8 FERMT2 IFNA13 ADH1C OR2L13 SPATA9 ZNF423 ADRB2 RDH5 FOXP2 HPR STAT5B ACSL1
MATN2 CTAGE8 HCRTR1 STXBP1 CCDC152 INTS6L HOXD4 UGT2B10 KLHL3 SCN4B KCNA5 PTPRZ1 N4BP2L1 TMEM140 SEMA6D GPR34 BHMT2 PDLIM4 ARHGAP31 PPP1R1A CDH22 SYT15 TRPC6 SLC36A2 TCEAL3
PNMA8B BTN1A1 MTCL3 FLRT2 EIF4E3 MPL KL DLGAP2 TNS2 ALPK3 FRMPD2 IFNA2 MAP2K6 OR2T5 KCNH5 PRRT4 ANKRD35 MAF PPP1R3G EMILIN2 IFNA17 C2CD2 KLHL30 GRIP2 PREX2
TMEM100 RARRES2 AKR1C2 GLB1L3 LURAP1 PLSCR4 XPNPEP2 GRID1 PHYHIP LAMA3 MET ZDBF2 EQTN NTF4 P3H2 CTTNBP2 NOVA2 TTPA WDPCP PDE8B RPS6KA3 P2RY12 SYT15B CALHM4 GDA
CAPN11 ID1 CCDC169-SOHLH2 SSPN UGP2 RTL3 MSTN ANGPTL2 EMCN SULT1C3 GH2 FAT2 PLXNA4 CDNF ABCD2 DUSP1 STARD9 LILRA2 DEFB118 ADD3 SLC47A2 ENTREP1 ITIH2 JAM3 SPRR2B
SLC24A4 EMP1 NCAM1 SFRP1 PSG9 MS4A6A CFHR1 HAS1 PSG8 LEPR HHIP KCTD14 ENDOU RNF39 PLEKHH2 NATD1 ATP13A4 CTSG ZCCHC12 NRIP2 AKAP6 CDKL2 DPYSL2 STAC2 FAM170B
PCCA EGFLAM OLFML1 PPM1L SCN9A CYP1A1 GAL3ST1 GULP1 POU6F1 STXBP6 RNASE4 URAD KDR CLCA1 CEACAM20 ATP13A5 ELANE EFEMP1 RRAGD PPARGC1A PTCHD1 SCN3A ZNF471 TPPP PRELP
MFNG ADGRA1 OR7A17 TEAD1 GRK5 SPX WFIKKN2 GFAP MYOM2 DNAH6 DMGDH FGF17 PPP1R16B MYO1H CLEC14A RFX2 SPRR2G RASD1 FGF2 SMIM35 DAW1

Set: PMC8844453-Table4.XLSX-Down-regulated genes-Table S4 2 2 033 Down-Regulated Genes
Study: PMC8844453
